# phosphatase regulator activity

Organism: Rattus norvegicus
Source: Gene Ontology annotations
Aspect: molecular function
Evidence codes: IBA biological aspect of ancestor; IEA electronic annotation; ISO sequence orthology; ISS sequence or structural similarity

Binds to and modulates the activity of a phosphatase, an enzyme which catalyzes of the removal of a phosphate group from a substrate molecule.

Genes annotated directly (6):
- Ppp1r12c (protein phosphatase 1, regulatory subunit 12C): enables, IEA
- Bmp2k (BMP-2 inducible kinase): enables, IBA; IEA; ISO
- Sbf2 (SET binding factor 2): enables, IEA; ISO
- Ppp1r12b (protein phosphatase 1, regulatory subunit 12B): enables, IEA
- Sbf1 (SET binding factor 1): enables, IEA
- Ppp1r12a (protein phosphatase 1, regulatory subunit 12A): enables, IEA; ISS; ISO

Further genes annotated to more specific terms (113):
Ambra1, Ankrd28, Anp32e, Arpp19, B3gat3, Bmp2, Bod1, Cabin1, Calm1, Calm2, Calm3, Cd33, Cdca2, Cip2a, Cmya5, Cnep1r1, Cry2, Csnk2a1, Ctnnd1, Dmpk, Ensa, ENSRNOG00000069519, Gna12, Gtf2f1, Hsp90ab1,
Hsp90b1, Igbp1, Igfbp3, Itga1, Lgals3, Lmtk2, LOC120103584, Mgat5, Mtmr9, Myoz1, Pabir1, Pabir2, Pabir3, Phactr3, Phactr4, Plek, Ppme1, Ppp1r10, Ppp1r11, Ppp1r14a, Ppp1r14b, Ppp1r14bl, Ppp1r14bl1, Ppp1r14c, Ppp1r14d,
Ppp1r15a, Ppp1r15b, Ppp1r16a, Ppp1r16b, Ppp1r17, Ppp1r1a, Ppp1r1b, Ppp1r1c, Ppp1r2, Ppp1r26, Ppp1r2l1, Ppp1r3b, Ppp1r7, Ppp1r8, Ppp1r9b, Ppp2r1a, Ppp2r1b, Ppp2r2a, Ppp2r2b, Ppp2r2c, Ppp2r2d, Ppp2r3a, Ppp2r3b, Ppp2r5a, Ppp2r5b,
Ppp2r5c, Ppp2r5d, Ppp2r5e, Ppp3r1, Ppp3r2, Ppp4r1, Ppp4r2, Ppp4r3a, Ppp4r3b, Ppp4r3c, Ppp4r3cl1, Ppp4r3cl2, Ppp4r3cl3, Ppp4r4, Ppp6r1, Ppp6r2, Ppp6r3, Prr3, Ptn, Ptpa, Rcan1, Rcan2, Rcan3, Sirpa, Slc39a10,
Styx, Styxl1, Tesc, Tescl, Tiprl, Tmem225, Tprn, Trir, Vcan, Vrk3, Wbp11, Ywhab, Ywhae

Identifier: GO:0019208
Parent terms: is a enzyme regulator activity
Child terms with annotated genes: phosphatase activator activity (30); phosphatase inhibitor activity (50); protein phosphatase regulator activity (105)
